TMEM40 (Homo sapiens): relations recorded in MSigDB transcription factor motif sets

TMEM40 has its expression controlled by ETS2; HNF1A; HNF4A; JUN.